Organism: Xenopus tropicalis
Source: Gene Ontology annotations
Aspect: molecular function
Evidence codes: IBA biological aspect of ancestor; IEA electronic annotation

Genes annotated directly (4):
- LOC100486242 (tyrosinase-like): enables, IBA
- LOC100492641 (tyrosinase-like): enables, IBA
- tyr: enables, IEA; IBA
- tyrp1 (tyrosinase-related protein 1): enables, IBA

GO term: tyrosinase activity
Catalysis of the reaction: L-tyrosine + O2 = L-DOPAquinone + H2O. This reaction can use both monophenols (such as tyrosine) and catechols (o-diphenols) as substrates.
Identifier: GO:0004503
Synonyms: L-tyrosine monooxygenase activity; monophenol monooxygenase activity; monophenol oxygenase
Parent terms: is a oxidoreductase activity, acting on paired donors, with incorporation or reduction of molecular oxygen, another compound as one donor, and incorporation of one atom of oxygen
